Phenotype: oocyte differentiation
Species: Danio rerio
Database: ZFIN single-gene phenotypes, by affected structure or process
Description: The process in which a relatively unspecialized immature germ cell acquires the specialized features of a mature female gamete.
Identifier: GO:0009994
Synonyms: oocyte cell differentiation
Parent terms: is a developmental process involved in reproduction; is a cell differentiation; part of oogenesis
Child terms with annotated genes: oocyte development (20)
Aspect: biological process

Genes whose perturbation gives this phenotype (1):
- macf1a (microtubule actin crosslinking factor 1a): (process quality) macf1a<p6cv/p6cv> ZDB-PUB-100910-17

Further genes annotated to more specific terms (19):
- amh (anti-Mullerian hormone)
- birc5b (baculoviral IAP repeat containing 5b)
- bmp15 (bone morphogenetic protein 15)
- bmpr1bb (bone morphogenetic protein receptor type 1Bb)
- buc (bucky ball)
- cyp17a2 (cytochrome P450, family 17, subfamily A, polypeptide 2)
- gsdf (gonadal somatic cell derived factor)
- henmt1 (HEN methyltransferase 1)
- inha (inhibin subunit alpha)
- lepr (leptin receptor)
- lhb (luteinizing hormone subunit beta)
- pgrmc1 (progesterone receptor membrane component 1)
- pgrmc2 (progesterone receptor membrane component 2)
- polg (polymerase (DNA directed), gamma)
- smad2 (SMAD family member 2)
- star (steroidogenic acute regulatory protein)
- wwtr1 (WW domain containing transcription regulator 1)
- ybx1 (Y box binding protein 1)
- zar1 (zygote arrest 1)
